Disease: ovarian cancer
Species: Drosophila melanogaster
Database: Alliance of Genome Resources disease annotations
Description: A female reproductive organ cancer that is located in the ovary.
Identifier: DOID:2394
Synonyms: cancer of ovary; malignant ovarian tumor; malignant tumour of ovary; ovarian cancers; ovary cancer; ovary cancers
Parent terms: is a female reproductive organ cancer; is a endocrine gland cancer; is a Ovarian Neoplasms
Child terms with annotated genes: ovary epithelial cancer (81); ovarian germ cell cancer (2); granulosa cell tumor (9); dysgerminoma (6); hereditary breast ovarian cancer syndrome (2)
Evidence codes: IEA electronic annotation

Associated genes (129):
- 14-3-3zeta (14-3-3zeta): marker via orthology, IEA based on SFN (Hsa)
- Akt (Akt kinase): implicated via orthology, IEA based on AKT1 (Hsa)
- alphaTry (alphaTrypsin): marker via orthology, IEA based on KLK4 (Hsa)
- Ama (Amalgam): implicated via orthology, IEA based on OPCML (Hsa)
- AnxB11 (Annexin B11): marker via orthology, IEA based on ANXA7 (Hsa)
- Apc (APC-like): implicated via orthology, IEA based on Apc (Mmu)
- Apc2 (Adenomatous polyposis coli 2): implicated via orthology, IEA based on Apc (Mmu)
- arm (armadillo): implicated via orthology, IEA based on CTNNB1 (Hsa), Ctnnb1 (Mmu), JUP (Hsa)
- aurA (aurora A): implicated via orthology, IEA based on AURKA (Hsa)
- awd (abnormal wing discs): marker via orthology, IEA based on NME1 (Hsa), NME2 (Hsa); IEA based on NME1 (Hsa)
- betaTry (betaTrypsin): marker via orthology, IEA based on KLK4 (Hsa)
- betaTub56D (beta-Tubulin at 56D): implicated via orthology, IEA based on TUB2 (Sce)
- betaTub60D (beta-Tubulin at 60D): implicated via orthology, IEA based on TUB2 (Sce)
- betaTub85D (beta-Tubulin at 85D): implicated via orthology, IEA based on TUB2 (Sce)
- betaTub97EF (beta-Tubulin at 97EF): implicated via orthology, IEA based on TUB2 (Sce)
- bi (bifid): marker via orthology, IEA based on TBX3 (Hsa)
- bnl (branchless): marker via orthology, IEA based on FGF7 (Hsa)
- Calr (Calreticulin): marker via orthology, IEA based on CALR (Hsa)
- Cbs (Cystathionine beta-synthase): implicated via orthology, IEA based on CYS4 (Sce)
- Ccn (Ccn): marker via orthology, IEA based on CCN2 (Hsa)
- CG10226 (uncharacterized protein): marker via orthology, IEA based on ABCB1 (Hsa)
- CG10298 (uncharacterized protein): marker via orthology, IEA based on PEBP1 (Hsa)
- CG12951 (uncharacterized protein): marker via orthology, IEA based on KLK4 (Hsa); IEA based on KLK10 (Hsa)
- CG14780 (uncharacterized protein): marker via orthology, IEA based on KLK4 (Hsa)
- CG16749 (uncharacterized protein): marker via orthology, IEA based on KLK4 (Hsa); IEA based on KLK10 (Hsa)
- CG16998 (uncharacterized protein): marker via orthology, IEA based on KLK4 (Hsa); IEA based on KLK10 (Hsa)
- CG17571 (uncharacterized protein): marker via orthology, IEA based on KLK4 (Hsa)
- CG17919 (uncharacterized protein): marker via orthology, IEA based on PEBP1 (Hsa)
- CG30025 (uncharacterized protein): marker via orthology, IEA based on KLK4 (Hsa)
- CG30031 (uncharacterized protein): marker via orthology, IEA based on KLK4 (Hsa)
- CG31954 (uncharacterized protein): marker via orthology, IEA based on KLK6 (Hsa)
- CG32270 (uncharacterized protein): marker via orthology, IEA based on KLK10 (Hsa)
- CG32271 (uncharacterized protein): marker via orthology, IEA based on KLK10 (Hsa)
- CG32277 (uncharacterized protein): marker via orthology, IEA based on KLK10 (Hsa)
- CG32536 (uncharacterized protein): marker via orthology, IEA based on EBAG9 (Hsa)
- CG3795 (uncharacterized protein): marker via orthology, IEA based on KLK10 (Hsa)
- CG41520 (uncharacterized protein): marker via orthology, IEA based on ANGPT1 (Hsa)
- CG5412 (uncharacterized protein): marker via orthology, IEA based on OVCA2 (Hsa)
- CG6180 (uncharacterized protein): marker via orthology, IEA based on PEBP1 (Hsa)
- CG7054 (uncharacterized protein): marker via orthology, IEA based on PEBP1 (Hsa)
- CG8299 (uncharacterized protein): marker via orthology, IEA based on KLK6 (Hsa)
- Cht10 (Chitinase 10): marker via orthology, IEA based on CHI3L1 (Hsa)
- Cht7 (Chitinase 7): marker via orthology, IEA based on CHI3L1 (Hsa)
- Cht9 (Chitinase 9): marker via orthology, IEA based on CHI3L1 (Hsa)
- Crk (Crk oncogene): marker via orthology, IEA based on CRKL (Hsa)
- CycG (Cyclin G): implicated via orthology, IEA based on CCNG1 (Hsa)
- Cyp312a1 (Cytochrome P450 312a1): implicated via orthology, IEA based on CYP19A1 (Hsa)
- Cyp4ad1 (Cytochrome P450 4ad1): implicated via orthology, IEA based on CYP19A1 (Hsa)
- Ddr (Discoidin domain receptor): marker via orthology, IEA based on DDR1 (Hsa)
- deltaTry (deltaTrypsin): marker via orthology, IEA based on KLK4 (Hsa)
- DIP-alpha (Dpr-interacting protein alpha): implicated via orthology, IEA based on OPCML (Hsa)
- DIP-beta (Dpr-interacting protein beta): implicated via orthology, IEA based on OPCML (Hsa)
- DIP-epsilon (Dpr-interacting protein epsilon): implicated via orthology, IEA based on OPCML (Hsa)
- DIP-eta (Dpr-interacting protein eta): implicated via orthology, IEA based on OPCML (Hsa)
- DIP-gamma (Dpr-interacting protein gamma): implicated via orthology, IEA based on OPCML (Hsa)
- DIP-iota (Dpr-interacting protein iota): implicated via orthology, IEA based on OPCML (Hsa)
- DIP-kappa (Dpr-interacting protein kappa): implicated via orthology, IEA based on OPCML (Hsa)
- DIP-lambda (Dpr-interacting protein lambda): implicated via orthology, IEA based on OPCML (Hsa)
- DIP-theta (Dpr-interacting protein theta): implicated via orthology, IEA based on OPCML (Hsa)
- DIP-zeta (Dpr-interacting protein zeta): implicated via orthology, IEA based on OPCML (Hsa)
- Dys (Dystrophin): marker via orthology, IEA based on UTRN (Hsa)
- eEF1alpha1 (eukaryotic translation elongation factor 1 alpha 1): implicated via orthology, IEA based on EEF1A2 (Hsa)
- eEF1alpha2 (eukaryotic translation elongation factor 1 alpha 2): implicated via orthology, IEA based on EEF1A2 (Hsa)
- Egfr (Epidermal growth factor receptor): implicated via orthology, IEA based on ERBB2 (Hsa)
- epsilonTry (epsilonTrypsin): marker via orthology, IEA based on KLK4 (Hsa)
- Ercc1 (Ercc1): marker via orthology, IEA based on ERCC1 (Hsa)
- Ets98B (Ets at 98B): marker via orthology, IEA based on SPDEF (Hsa)
- Fit1 (Fermitin 1): marker via orthology, IEA based on Fermt3 (Rno)
- Fit2 (Fermitin 2): marker via orthology, IEA based on Fermt3 (Rno)
- gammaTry (gammaTrypsin): marker via orthology, IEA based on KLK4 (Hsa)
- HDAC3 (Histone deacetylase 3): marker via orthology, IEA based on HDAC3 (Hsa)
- hop (hopscotch): implicated via orthology, IEA based on JAK1 (Hsa)
- HtrA2 (HTRA2-related serine protease): marker via orthology, IEA based on HTRA2 (Hsa)
- Idgf1 (Imaginal disc growth factor 1): marker via orthology, IEA based on CHI3L1 (Hsa)
- Idgf2 (Imaginal disc growth factor 2): marker via orthology, IEA based on CHI3L1 (Hsa)
- Idgf3 (Imaginal disc growth factor 3): marker via orthology, IEA based on CHI3L1 (Hsa)
- Idgf4 (Imaginal disc growth factor 4): marker via orthology, IEA based on CHI3L1 (Hsa)
- Idgf5 (Imaginal disc growth factor 5): marker via orthology, IEA based on CHI3L1 (Hsa)
- Idgf6 (Imaginal disc growth factor 6): marker via orthology, IEA based on CHI3L1 (Hsa)
- if (inflated): implicated via orthology, IEA based on ITGA8 (Hsa)
- Ilk (Integrin linked kinase): marker via orthology, IEA based on ILK (Hsa)
- inaC (inactivation no afterpotential C): implicated via orthology, IEA based on PRKCA (Hsa)
- jar (jaguar): implicated via orthology, IEA based on MYO6 (Hsa)
- lwr (lesswright): marker via orthology, IEA based on UBE2I (Hsa)
- Mdr49 (Multi drug resistance 49): marker via orthology, IEA based on ABCB1 (Hsa)
- Mdr50 (Multi drug resistance 50): marker via orthology, IEA based on ABCB1 (Hsa)
- Mdr65 (Multi drug resistance 65): marker via orthology, IEA based on ABCB1 (Hsa)
- Med (Medea): implicated via orthology, IEA based on SMAD4 (Hsa)
- mre11 (meiotic recombination 11): implicated via orthology, IEA based on MRE11 (Sce)
- Msh6 (Msh6): implicated via orthology, IEA based on MSH6 (Sce)
- Nasp (Nuclear autoantigenic sperm protein): marker via orthology, IEA based on NASP (Hsa)
- nbs (nbs): implicated via orthology, IEA based on NBN (Hsa)
- Nos (Nitric oxide synthase): implicated via orthology, IEA based on NOS3 (Hsa)
- Oatp33Ea (Organic anion transporting polypeptide 33Ea): marker via orthology, IEA based on SLCO1B3 (Hsa)
- Oatp58Da (Organic anion transporting polypeptide 58Da): marker via orthology, IEA based on SLCO1B3 (Hsa)
- Oatp58Db (Organic anion transporting polypeptide 58Db): marker via orthology, IEA based on SLCO1B3 (Hsa)
- Oatp58Dc (Organic anion transporting polypeptide 58Dc): marker via orthology, IEA based on SLCO1B3 (Hsa)
- Ogg1 (8-oxoguanine DNA glycosylase): implicated via orthology, IEA based on OGG1 (Hsa)
- pan (pangolin): implicated via orthology, IEA based on LEF1 (Hsa)
- park (parkin): implicated via orthology, IEA based on PRKN (Hsa)
- Pebp1 (Phosphatidylethanolamine-binding protein 1): marker via orthology, IEA based on PEBP1 (Hsa)
- Pkc53E (Protein C kinase 53E): implicated via orthology, IEA based on PRKCA (Hsa)
- Pms2 (Pms2): implicated via orthology, IEA based on PMS2 (Hsa)
- PolE1 (DNA polymerase epsilon subunit 1): implicated via orthology, IEA based on POL2 (Sce)
- Pten (Phosphatase and tensin homolog): implicated via orthology, IEA based on PTEN (Hsa)
- Rrp1 (Recombination repair protein 1): implicated via orthology, IEA based on APEX1 (Hsa)
- run (runt): implicated via orthology, IEA based on RUNX3 (Hsa)
- RunxA (Runt related A): implicated via orthology, IEA based on RUNX3 (Hsa)
- RunxB (Runt related B): implicated via orthology, IEA based on RUNX3 (Hsa)
- Shmt (Serine hydroxymethyl transferase): marker via orthology, IEA based on SHMT1 (Hsa)
- sima (similar): marker via orthology, IEA based on HIF1A (Hsa)
- smal (smoke alarm): marker via orthology, IEA based on DDR1 (Hsa)
- Smox (Smad on X): implicated via orthology, IEA based on SMAD2 (Hsa)
- Sod2 (Superoxide dismutase 2 (Mn)): implicated via orthology, IEA based on SOD2 (Hsa)
- spel1 (spellchecker1): implicated via orthology, IEA based on MSH2 (Sce)
- spn-A (spindle A): implicated via orthology, IEA based on RAD51 (Hsa)
- Spn88Ea (Serpin 88Ea): marker via orthology, IEA based on Serpinc1 (Rno)
- Spn88Eb (Serpin 88Eb): marker via orthology, IEA based on Serpinc1 (Rno)
- Timp (Tissue inhibitor of metalloproteases): marker via orthology, IEA based on TIMP1 (Hsa)
- Try29F (Trypsin 29F): marker via orthology, IEA based on KLK6 (Hsa)
- TSG101 (Tumor susceptibility gene 101): marker via orthology, IEA based on TSG101 (Hsa)
- Tsp66E (Tetraspanin 66E): marker via orthology, IEA based on CD82 (Hsa), Cd82 (Rno)
- Tsp96F (Tetraspanin 96F): marker via orthology, IEA based on CD9 (Hsa), Cd82 (Rno)
- Ugt302K1 (UDP-glycosyltransferase family 302 member K1): implicated via orthology, IEA based on UGT1A1 (Hsa)
- Ugt35C1 (UDP-glycosyltransferase family 35 member C1): implicated via orthology, IEA based on UGT1A1 (Hsa)
- Ugt49B2 (UDP-glycosyltransferase family 49 member B2): implicated via orthology, IEA based on UGT1A1 (Hsa)
- vn (vein): marker via orthology, IEA based on NRG1 (Hsa)
- WDR79 (WD repeat domain 79): implicated via orthology, IEA based on WRAP53 (Hsa) | marker via orthology, IEA based on WRAP53 (Hsa)
- yki (yorkie): implicated, CEA (P{UAS-yki.S168A.V5}unspecified) PMID:20947521 | implicated via orthology, IEA based on YAP1 (Hsa)

Further genes annotated to more specific terms (68):
Xpd, CG32808, Dsor1, Ser12, Cyp12d1-d, Lgr1, capt, Nrg, unc-104, CycE, salm, GstT4, GstT3, aPKC, Fak, Cyp12d1-p, CG33178, Cyp12a5, p53, Mkk4, Cyp12c1, Cyp12a4, btl, Fas2, wit,
Cyp301a1, lic, Pak, asp, mt:Cyt-b, scw, Cyp49a1, Bsg, spn-D, Psi, CG5989, so, CG31704, polo, Mgstl, CG43658, Pvr, Rbp1, GstT2, salr, agt, SPARC, Ras85D, Rad51D, CG33177,
CG17239, Daxx, CycB, Pka-R2, Rho1, htl, Sb, Cyp12e1, osa, Cyp12b2, Np, CycD, Rbp1-like, Brd7-9, GstT1, gbb, slp1, Lkb1
